DrugBank Drug Targets
Organism: Homo sapiens
Source: Harmonizome
Sets of proteins targeted by drugs by manual literature curation

## Carbobenzoxy-Pro-Lys-Phe-Y(Po2)-Ala-Pro-Ome
Genes: TLL2

## 6-(2,4-DIAMINO-6-ETHYLPYRIMIDIN-5-YL)-4-(3-METHOXYPROPYL)-2,2-DIMETHYL-2H-1,4-BENZOXAZIN-3(4H)-ONE
Genes: REN

## 2,5-Diaziridin-1-Yl-3-(Hydroxymethyl)-6-Methylcyclohexa-2,5-Diene-1,4-Dione
Genes: NQO1

## 2-[1-(4-CHLOROBENZOYL)-5-METHOXY-2-METHYL-1H-INDOL-3-YL]-N-[(1R)-1-(HYDROXYMETHYL)PROPYL]ACETAMIDE
Genes: PTGS1

## 2-(2-Hydroxy-1,1-Dihydroxymethyl-Ethylamino)-Ethanesulfonic Acid
Genes: C1S

## 2-Pyridinethiol
Genes: CTSB

## 6-(3-AMINOPROPYL)-4,9-DIMETHYLPYRROLO[3,4-C]CARBAZOLE-1,3(2H,6H)-DIONE
Genes: DAPK1

## Human Serum Albumin
Genes: AMBP, APOE, CYP2C9, MPO, SAA1, UGT1A9

## (5E)-12-CHLORO-13,15-DIHYDROXY-4,7,8,9-TETRAHYDRO-2-BENZOXACYCLOTRIDECINE-1,10(3H,11H)-DIONE
Genes: HSP90AB1

## Naphthyridine Inhibitor
Genes: TGFBR1

## Fructose
A ketohexose that is an isomer of glucose. (Chemical Entities of Biological Interest Ontology, CHEBI_28757)
Genes: FHIT

## 6-Hydroxy-1,6-Dihydro Purine Nucleoside
Genes: ADA

## (3S)-1-{[4-(but-2-yn-1-yloxy)phenyl]sulfonyl}pyrrolidine-3-thiol
Genes: ADAM17

## 6-Hydroxy-7,8-Dihydro Purine Nucleoside
Genes: ADA

## (2r)-N-[4-Cyano-3-(Trifluoromethyl)Phenyl]-3-[(4-Fluorophenyl)Sulfonyl]-2-Hydroxy-2-Methylpropanamide
A sulfone that is an oral non-steroidal antiandrogen used in the treatment of prostate cancer and hirsutism. (Chemical Entities of Biological Interest Ontology, CHEBI_3090)
Genes: AR

## (2-BROMOETHYL)(2-'FORMYL-4'-AMINOPHENYL) ACETATE
Genes: CELA1

## UNDECYLAMINE-N,N-DIMETHYL-N-OXIDE
Genes: DHODH

## 4-(Aminosulfonyl)-N-[(2,3,4-Trifluorophenyl)Methyl]-Benzamide
Genes: CA2

## 2,3,7,8-tetrahydroxychromeno[5,4,3-cde]chromene-5,10-dione
An organic heterotetracyclic compound resulting from the formal dimerisation of gallic acid by oxidative aromatic coupling with intramolecular lactonisation of both carboxylic acid groups of the resulting biaryl. It is found in many fruits and vegetables, including raspberries, strawberries, cranberries, and pomegranates. (Chemical Entities of Biological Interest Ontology, CHEBI_4775)
Genes: CSNK2A1

## 5-[1-(3,4-Dimethoxy-Benzoyl)-1,2,3,4-Tetrahydro-Quinolin-6-Yl]-6-Methyl-3,6-Dihydro-[1,3,4]Thiadiazin-2-One
Genes: TNNC1

## Nitric Oxide
A nitrogen oxide which is a free radical, each molecule of which consists of one nitrogen and one oxygen atom. (Chemical Entities of Biological Interest Ontology, CHEBI_16480)
Genes: ALDH2, CYP1A2, CYP2B6, CYP3A4, GUCY1A2

## 3,8,9,10-Tetrahydroxy-7-Hydroxymethyl-6-Oxa-1,3-Diaza-Spiro[4.5]Decane-2,4-Dione
Genes: PYGM

## Methyl Nonanoate (Ester)
Genes: IGHG1, LCN2

## 2-[1-(4-CHLOROBENZOYL)-5-METHOXY-2-METHYL-1H-INDOL-3-YL]-N-[(1S)-1-(HYDROXYMETHYL)PROPYL]ACETAMIDE
Genes: PTGS1

## Beta-Cyclohexyl-Alanine
Genes: ZFY

## (2S)-2-ETHOXY-3-{4-[2-(10H-PHENOXAZIN-10-YL)ETHOXY]PHENYL}PROPANOIC ACID
Genes: PPARG

## 5-CHLORO-N-{(3S)-1-[(1S)-1-METHYL-2-MORPHOLIN-4-YL-2-OXOETHYL]-2-OXOPYRROLIDIN-3-YL}-1-BENZOTHIOPHENE-2-SULFONAMIDE
A 1-benzothiophene that has formula C19H22ClN3O5S2. (Chemical Entities of Biological Interest Ontology, CHEBI_47438)
Genes: F10

## (2R,3R,4S)-3-(4-HYDROXYPHENYL)-4-METHYL-2-[4-(2-PYRROLIDIN-1-YLETHOXY)PHENYL]CHROMAN-6-OL
A chromanol that is chroman-6-ol which is substituted at positions 2, 3, and 4 by p-(2-pyrrolidin-1-ylethoxy)phenyl, p-hydroxyphenyl, and methyl groups, respectively (the 2R,3R,4S diastereoisomer). (Chemical Entities of Biological Interest Ontology, CHEBI_41593)
Genes: ESR1

## 7-(aminomethyl)-6-(2-chlorophenyl)-1-methyl-1H-benzimidazole-5-carbonitrile
Genes: DPP4

## BIS-1,2-{[(Z)-2-CARBOXY-2-METHYL-1,3-DIOXANE]-5-YLOXYCARBAMOYL}-ETHANE
Genes: APCS

